C7orf60
Homo sapiens, Enrichr library BioPlex 2017

Set type: proteins that physically interact with the named protein or belong to its complex
Resource: http://bioplex.hms.harvard.edu/

Genes (19):
MIF4GD, NPRL2, GRN, ITFG2, NPRL3, DEPDC5, POLR2A, SZT2, SHMT1, PER1, VPS11, KPTN, TSR3, ACAD11, KICS2, REN, OGA, TGFBRAP1, CSNK1E
